GO term: Golgi to plasma membrane protein transport
Species: Rattus norvegicus
Database: Gene Ontology annotations
Description: The directed movement of proteins from the Golgi to the plasma membrane in transport vesicles that move from the trans-Golgi network to the plasma membrane. Golgi to plasma membrane transport precedes exocytosis.
Identifier: GO:0043001
Parent terms: is a Golgi to plasma membrane transport; is a protein transport; is a establishment of protein localization to plasma membrane; is a protein localization to plasma membrane
Aspect: biological process
Evidence codes: IBA biological aspect of ancestor; IEA electronic annotation; IMP mutant phenotype; ISO sequence orthology; ISS sequence or structural similarity

Genes annotated directly (16):
- Vamp5 (vesicle-associated membrane protein 5): acts upstream of or within, ISO | involved in, IBA
- Arfrp1 (ARF related protein 1): involved in, IBA; ISO
- Phaf1 (phagophore assembly factor 1): involved in, IMP PMID:14529721; IBA
- Blzf1 (basic leucine zipper nuclear factor 1): acts upstream of or within, ISO | involved in, IEA; IBA
- Golph3l (golgi phosphoprotein 3-like): involved in, IBA
- Vamp7 (vesicle-associated membrane protein 7): acts upstream of or within, ISO | involved in, IBA
- Rab10 (RAB10, member RAS oncogene family): involved in, ISS; ISO
- Prepl (prolyl endopeptidase-like): involved in, ISS; IBA; ISO
- Macf1 (microtubule-actin crosslinking factor 1): involved in, ISS; ISO
- Nsf (N-ethylmaleimide sensitive factor, vesicle fusing ATPase): involved in, IBA
- Rab34 (RAB34, member RAS oncogene family): involved in, IBA; ISO
- Rab31 (RAB31, member RAS oncogene family): involved in, ISS; IBA; IEA; ISO
- Sys1 (Sys1 golgi trafficking protein): involved in, IBA
- Golph3 (golgi phosphoprotein 3): involved in, ISS; IBA; ISO
- Rab26 (RAB26, member RAS oncogene family): involved in, ISS; ISO
- Golga7 (golgin A7): involved in, ISS; IBA; ISO

Genes annotated directly: involved in, ISO (8):
Ank3, Gga2, Golga4, Kif13a, Krt18, Nme4, Optn, Rab11fip3

Genes annotated directly: acts upstream of or within, ISO (5):
- Bbs1 (Bardet-Biedl syndrome 1)
- Bbs2 (Bardet-Biedl syndrome 2)
- Vamp2 (vesicle-associated membrane protein 2)
- Vamp3 (vesicle-associated membrane protein 3)
- Vamp4 (vesicle-associated membrane protein 4)

Genes annotated directly: involved in, IEA; ISO (4):
Amn, Gga1, Gga3, Sptbn1

Shown not to apply (1):
- Gcc2 (GRIP and coiled-coil domain containing 2): involved in, ISO
